# protein phosphatase regulator activity (GO:0019888)

Organism: Saccharomyces cerevisiae
Source: YeastEnrichr library GO Molecular Function 2018
Set type: genes annotated to a Gene Ontology molecular function

Genes (29):
- PSY2 (Psy2p)
- RCN1 (Rcn1p)
- PIG2 (putative protein phosphatase regulator PIG2)
- PIG1 (protein phosphatase regulator PIG1)
- RTS1 (protein phosphatase 2A regulatory subunit RTS1)
- VHS3 (phosphopantothenoylcysteine decarboxylase complex subunit VHS3)
- SIS2 (phosphopantothenoylcysteine decarboxylase complex subunit SIS2)
- CDC55 (protein phosphatase 2A regulatory subunit CDC55)
- GIP4 (protein phosphatase regulator GIP4)
- TFG1 (transcription factor IIF subunit TFG1)
- GIP1 (protein phosphatase regulator GIP1)
- GAC1 (protein phosphatase regulator GAC1)
- BUD14 (protein phosphatase regulator BUD14)
- GLC8 (PP1-complex regulatory subunit GLC8)
- REG2 (protein phosphatase regulator REG2)
- SHP1 (protein phosphatase regulator SHP1)
- ZDS1 (Zds1p)
- IGO1 (phosphatase regulator)
- CDC48 (AAA family ATPase CDC48)
- SDS22 (type 1 protein phosphatase-activating protein SDS22)
- REG1 (protein phosphatase regulator REG1)
- IGO2 (phosphatase regulator)
- TPD3 (protein phosphatase 2A structural subunit TPD3)
- RRD1 (peptidylprolyl isomerase RRD1)
- GIP3 (protein phosphatase regulator GIP3)
- GIP2 (Gip2p)
- PSY4 (Psy4p)
- RRD2 (peptidylprolyl isomerase RRD2)
- YPI1 (type 1 protein phosphatase-activating protein YPI1)
